# GOMF_CYTOKINE_ACTIVITY

Organism: Homo sapiens
Source: MSigDB 2026.2.Hs, GO molecular function

cytokine activity

Members (215):
ADIPOQ, AIMP1, ALKAL1, ALKAL2, BMP10, BMP15, BMP2, BMP3, BMP4, BMP5, BMP6, BMP7, BMP8A, BMP8B, C3, C5, CCL1, CCL11, CCL13, CCL14, CCL15, CCL16, CCL17, CCL18, CCL19,
CCL2, CCL20, CCL21, CCL22, CCL23, CCL24, CCL25, CCL26, CCL27, CCL28, CCL3, CCL3L3, CCL4, CCL4L2, CCL5, CCL7, CCL8, CD40LG, CKLF, CLCF1, CMTM1, CNTF, CNTFR, CRLF1, CSF1,
CSF2, CSF3, CTF1, CX3CL1, CXCL1, CXCL10, CXCL11, CXCL12, CXCL13, CXCL14, CXCL16, CXCL17, CXCL2, CXCL3, CXCL5, CXCL6, CXCL8, CXCL9, EDA, EDN1, EPO, FAM3A, FAM3B, FAM3C, FAM3D,
FASLG, FGF2, FLT3LG, GDF1, GDF10, GDF11, GDF15, GDF2, GDF3, GDF5, GDF6, GDF7, GDF9, GH1, GPR15LG, HMGB1, IFNA1, IFNA10, IFNA14, IFNA16, IFNA17, IFNA2, IFNA21, IFNA4, IFNA5,
IFNA6, IFNA7, IFNA8, IFNB1, IFNE, IFNG, IFNK, IFNL1, IFNL2, IFNL3, IFNL4, IFNW1, IL10, IL11, IL12A, IL12B, IL13, IL15, IL16, IL17A, IL17B, IL17C, IL17D, IL17F, IL18,
IL19, IL1A, IL1B, IL1RN, IL2, IL20, IL22, IL23A, IL24, IL25, IL26, IL3, IL31, IL33, IL36A, IL36B, IL36G, IL36RN, IL37, IL38, IL4, IL5, IL6, IL6ST, IL7,
IL9, INHA, INHBA, INHBB, INHBC, INHBE, KITLG, LEFTY1, LEFTY2, LIF, LIFR, LTA, LTB, MIF, MSTN, NAMPT, NDP, NODAL, NRG1, OSM, PF4, PF4V1, PPBP, SCG2, SCGB3A1,
SECTM1, SLURP1, TGFB1, TGFB2, TGFB3, THPO, TIMP1, TNF, TNFRSF11B, TNFSF10, TNFSF11, TNFSF12, TNFSF13, TNFSF13B, TNFSF14, TNFSF15, TNFSF4, TSLP, VEGFA, WNT1, WNT10A, WNT10B, WNT11, WNT16, WNT2,
WNT2B, WNT3, WNT3A, WNT4, WNT5A, WNT5B, WNT6, WNT7A, WNT7B, WNT8A, WNT8B, WNT9A, WNT9B, XCL1, XCL2

Exact source: GO:0005125
